Organism: Xenopus tropicalis
Source: Gene Ontology annotations
Aspect: biological process
Evidence codes: IBA biological aspect of ancestor

Genes annotated directly: involved in, IBA (7):
h2bc21, LOC101731067, h2bc12, h2bc11, LOC116411635, LOC116407591, LOC100498553

GO term: antimicrobial humoral immune response mediated by antimicrobial peptide
An immune response against microbes mediated by anti-microbial peptides in body fluid.
Identifier: GO:0061844
Synonyms: antimicrobial peptide-mediated antimicrobial humoral response
Parent terms: is a antimicrobial humoral response
